# Sarcolemma

Organism: Homo sapiens
Source: Enrichr library Jensen COMPARTMENTS
Set type: proteins located in a subcellular compartment
Resource: http://compartments.jensenlab.org/

Genes (112):
- SGCD (sarcoglycan delta)
- SLC8B1 (solute carrier family 8 member B1)
- PLEC (plectin)
- FLOT1 (flotillin 1)
- CACNB2 (calcium voltage-gated channel auxiliary subunit beta 2)
- POPDC1 (popeye domain cAMP effector 1)
- SLC2A5 (solute carrier family 2 member 5)
- KCNJ8 (potassium inwardly rectifying channel subfamily J member 8)
- SLC38A2 (solute carrier family 38 member 2)
- KCND3 (potassium voltage-gated channel subfamily D member 3)
- SLC8A3 (solute carrier family 8 member A3)
- RYR3 (ryanodine receptor 3)
- SNTB1 (syntrophin beta 1)
- PPP3CB (protein phosphatase 3 catalytic subunit beta)
- RYR1 (ryanodine receptor 1)
- CD59 (CD59 molecule (CD59 blood group))
- DTNA (dystrobrevin alpha)
- ATP1A3 (ATPase Na+/K+ transporting subunit alpha 3)
- PPP3CA (protein phosphatase 3 catalytic subunit alpha)
- EZR (ezrin)
- SGCG (sarcoglycan gamma)
- DAG1 (dystroglycan 1)
- LAMP1 (lysosome associated membrane protein 1)
- ABCC8 (ATP binding cassette subfamily C member 8)
- SCN1B (sodium voltage-gated channel beta subunit 1)
- COL6A1 (collagen type VI alpha 1 chain)
- TRIM72 (tripartite motif containing 72)
- CIB1 (calcium and integrin binding 1)
- POPDC2 (popeye domain cAMP effector 2)
- CLCN1 (chloride voltage-gated channel 1)
- DES (desmin)
- CACNB1 (calcium voltage-gated channel auxiliary subunit beta 1)
- KRT8 (keratin 8)
- DYSF (dysferlin)
- ATP1B1 (ATPase Na+/K+ transporting subunit beta 1)
- CACNA1S (calcium voltage-gated channel subunit alpha1 S)
- SNTA1 (syntrophin alpha 1)
- CAMK2D (calcium/calmodulin dependent protein kinase II delta)
- RYR2 (ryanodine receptor 2)
- SLC8A1 (solute carrier family 8 member A1)
- PEMT (phosphatidylethanolamine N-methyltransferase)
- CACNB3 (calcium voltage-gated channel auxiliary subunit beta 3)
- SSPN (sarcospan)
- ATP2B4 (ATPase plasma membrane Ca2+ transporting 4)
- FLNC (filamin C)
- SLC30A1 (solute carrier family 30 member 1)
- RTN2 (reticulon 2)
- PDE9A (phosphodiesterase 9A)
- STAC (SH3 and cysteine rich domain)
- AHNAK (AHNAK nucleoprotein)
- AKAP6 (A-kinase anchoring protein 6)
- RDX (radixin)
- UTRN (utrophin)
- ATP1A1 (ATPase Na+/K+ transporting subunit alpha 1)
- SGCA (sarcoglycan alpha)
- AQP1 (aquaporin 1 (Colton blood group))
- ANXA1 (annexin A1)
- FGF6 (fibroblast growth factor 6)
- PGM5 (phosphoglucomutase 5)
- BIN1 (bridging integrator 1)
- SYNM (synemin)
- BGN (biglycan)
- ANK2 (ankyrin 2)
- ANK3 (ankyrin 3)
- BSG (basigin (Ok blood group))
- TGFB3 (transforming growth factor beta 3)
- GHRHR (growth hormone releasing hormone receptor)
- SRI (sorcin)
- SGCZ (sarcoglycan zeta)
- LAMA2 (laminin subunit alpha 2)
- CAV3 (caveolin 3)
- KCNJ11 (potassium inwardly rectifying channel subfamily J member 11)
- DLG1 (discs large MAGUK scaffold protein 1)
- SGCE (sarcoglycan epsilon)
- CIB2 (calcium and integrin binding family member 2)
- ATP1A2 (ATPase Na+/K+ transporting subunit alpha 2)
- OPRM1 (opioid receptor mu 1)
- FXYD1 (FXYD domain containing ion transport regulator 1)
- ADRA1A (adrenoceptor alpha 1A)
- ANXA2 (annexin A2)
- SLC2A4 (solute carrier family 2 member 4)
- SLMAP (sarcolemma associated protein)
- SCN5A (sodium voltage-gated channel alpha subunit 5)
- CAPN3 (calpain 3)
- KCNJ2 (potassium inwardly rectifying channel subfamily J member 2)
- SNTG2 (syntrophin gamma 2)
- VCAM1 (vascular cell adhesion molecule 1)
- CCDC78 (coiled-coil domain containing 78)
- CASQ1 (calsequestrin 1)
- COL6A2 (collagen type VI alpha 2 chain)
- AHNAK2 (AHNAK nucleoprotein 2)
- CACNA2D1 (calcium voltage-gated channel auxiliary subunit alpha2delta 1)
- CACNA1C (calcium voltage-gated channel subunit alpha1 C)
- DMD (dystrophin)
- NOS1 (nitric oxide synthase 1)
- KCNN2 (potassium calcium-activated channel subfamily N member 2)
- KRT19 (keratin 19)
- KCNJ5 (potassium inwardly rectifying channel subfamily J member 5)
- FKRP (fukutin related protein)
- ALOX12 (arachidonate 12-lipoxygenase, 12S type)
- CACNA1D (calcium voltage-gated channel subunit alpha1 D)
- KCNB1 (potassium voltage-gated channel subfamily B member 1)
- SLC9A1 (solute carrier family 9 member A1)
- ABCC9 (ATP binding cassette subfamily C member 9)
- MYOT (myotilin)
- SLC27A6 (solute carrier family 27 member 6)
- KCNJ3 (potassium inwardly rectifying channel subfamily J member 3)
- DTNBP1 (dystrobrevin binding protein 1)
- SYNC (syncoilin, intermediate filament protein)
- SGCB (sarcoglycan beta)
- ANK1 (ankyrin 1)
- ITGB1 (integrin subunit beta 1)
